microRNA set: GO0008284 positive regulation of cell proliferation
Species: Mus musculus
Database: miEAA, miRWalk GO mature

microRNAs (103):
mmu-miR-338-3p, mmu-miR-23a-3p, mmu-miR-196a-5p, mmu-miR-124-3p, mmu-miR-301b-3p, mmu-miR-218-5p, mmu-mir-137, mmu-miR-362-5p, mmu-miR-29b-3p, mmu-mir-132, mmu-miR-296-5p, mmu-miR-93-5p, mmu-mir-10a, mmu-miR-217-5p, mmu-miR-26b-5p, mmu-miR-324-3p, mmu-miR-425-5p, mmu-miR-378a-3p, mmu-miR-136-5p, mmu-miR-146a-5p, mmu-miR-340-5p, mmu-miR-214-3p, mmu-miR-155-5p, mmu-miR-153-3p, mmu-miR-199a-5p,
mmu-miR-30c-5p, mmu-miR-7b-5p, mmu-let-7c-5p, mmu-miR-466h-5p, mmu-miR-211-5p, mmu-miR-19b-3p, mmu-miR-541-5p, mmu-miR-137-3p, mmu-miR-34a-5p, mmu-miR-128-3p, mmu-miR-20a-5p, mmu-miR-298-5p, mmu-miR-23b-3p, mmu-miR-132-3p, mmu-miR-470-5p, mmu-let-7d-5p, mmu-miR-363-3p, mmu-miR-24-3p, mmu-miR-26a-5p, mmu-miR-142a-3p, mmu-miR-205-5p, mmu-miR-17-5p, mmu-miR-503-5p, mmu-miR-15a-5p, mmu-miR-195a-5p,
mmu-miR-219a-5p, mmu-let-7b-5p, mmu-miR-351-5p, mmu-miR-1a-3p, mmu-miR-31-5p, mmu-miR-297a-5p, mmu-miR-16-5p, mmu-miR-190a-5p, mmu-miR-10a-5p, mmu-miR-199a-3p, mmu-miR-326-3p, mmu-miR-30a-5p, mmu-miR-9-5p, mmu-miR-21a-5p, mmu-miR-204-5p, mmu-mir-98, mmu-miR-149-5p, mmu-miR-181a-5p, mmu-miR-221-3p, mmu-miR-375-3p, mmu-miR-145a-5p, mmu-miR-216a-5p, mmu-miR-135a-5p, mmu-miR-494-3p, mmu-miR-182-5p,
mmu-miR-2861, mmu-miR-133a-3p, mmu-mir-483, mmu-miR-122-5p, mmu-miR-34b-5p, mmu-miR-27b-3p, mmu-miR-206-3p, mmu-miR-27a-3p, mmu-miR-758-3p, mmu-miR-30e-5p, mmu-miR-34c-5p, mmu-miR-150-5p, mmu-miR-20b-5p, mmu-miR-140-5p, mmu-miR-449a-5p, mmu-miR-200a-3p, mmu-miR-18a-5p, mmu-miR-200b-3p, mmu-miR-106b-5p, mmu-miR-125b-5p, mmu-miR-222-3p, mmu-miR-451a, mmu-miR-709, mmu-miR-101a-3p, mmu-miR-134-5p,
mmu-miR-223-3p, mmu-miR-486a-5p, mmu-miR-324-5p
